Compound: (RS)-CPP
Species: Homo sapiens
Database: Probes & Drugs

Targets (11):
- THRB (thyroid hormone receptor beta): biochemical pActivity 6.45
- GRIN2C (glutamate ionotropic receptor NMDA type subunit 2C): biochemical pActivity 6.44
- GRIN2B (glutamate ionotropic receptor NMDA type subunit 2B): biochemical pActivity 6.44
- GRIN2A (glutamate ionotropic receptor NMDA type subunit 2A): biochemical pActivity 6.44
- PTPN11 (protein tyrosine phosphatase non-receptor type 11): biochemical pActivity 6.65
- GRIN2D (glutamate ionotropic receptor NMDA type subunit 2D): biochemical pActivity 6.44
- GRIN3A (glutamate ionotropic receptor NMDA type subunit 3A): biochemical pActivity 6.44
- GRIN1 (glutamate ionotropic receptor NMDA type subunit 1): biochemical pActivity 6.44
- RECQL (RecQ like helicase): biochemical pActivity 5.55
- GRIN3B (glutamate ionotropic receptor NMDA type subunit 3B): biochemical pActivity 6.44
- LMNA (lamin A/C): biochemical pActivity 8.3
